NatC complex
Schizosaccharomyces pombe, Gene Ontology annotations

A conserved complex that catalyzes the transfer of an acetyl group to the N-terminal residue of a protein acceptor molecule that has a Met-Ile, Met-Leu, Met-Trp, or Met-Phe N-terminus. In Saccharomyces the complex includes Mak3p, Mak10p, and Mak31p.

Identifier: GO:0031417
Synonyms: N-terminal acetyltransferase C complex
Parent terms: is a N-terminal protein acetyltransferase complex
Aspect: cellular component
Evidence codes: IBA biological aspect of ancestor; IDA direct assay; IEA electronic annotation

Genes annotated directly (3):
- naa30 (NatC N-acetyltransferase complex catalytic subunit Naa30): part of, IDA PMID:34019809; IBA
- naa35 (NatC N-acetyltransferase complex subunit Mak10): part of, IDA PMID:34019809; IEA; IBA
- naa38 (putative NatC N-acetyltransferase non-catalytic subunit Naa38): part of, IDA PMID:34019809; IEA
